NKAP-related intellectual disability-facial dysmorphism-marfanoid habitus-scoliosis syndrome
Homo sapiens, Orphanet rare diseases and associated genes

Identifier: ORPHA:700325
Parent terms: is a Overgrowth or tall stature syndrome with skeletal involvement; is a Multiple congenital anomalies/dysmorphic syndrome-intellectual disability; is a Genetic multiple congenital anomalies/dysmorphic syndrome-intellectual disability

Associated genes (1):
- NKAP (NFKB activating protein): disease-causing germline mutation(s) (loss of function), PMID:31587868
